Set: PMC4580625-pone.0138726.s006.xlsx-Immune Molecular modules-INSR Mod INSR
Species: Homo sapiens
Database: Enrichr library Rummagene kinases
Study: PMC4580625
Set type: gene sets mined from supplementary tables of open-access papers
Resource: https://rummagene.com/

Genes (102):
ADAM15, ADAP2, AIFM3, ALDH1A1, ALDH2, AP1S2, APP, ARHGAP31, ARHGEF10L, C8orf44-SGK3, CARD9, CCDC149, CCDC88A, CD1D, CD33, CD36, CD68, CD86, CLCN5, CNTLN, CPED1, CPM, CPNE8, CPVL, CREG1,
CRTAP, CSF1R, CTIF, CTSB, CYBB, CYFIP1, DAGLA, DLG4, DUSP3, EPB41L3, ERMAP, FCN1, FCN2, FGD6, FUCA2, FUT4, FXYD6, FXYD6P3, HNMT, IL17RC, INSR, IQSEC2, ITSN1, KCTD15, LDLRAD3,
LRP1, MAFG, MAN2B1, MAP2K1, MITF, MPEG1, MRAS, MS4A6A, MS4A6E, MS4A7, MTMR11, NAGA, NHSL3, NID1, NIPSNAP2, NLRP3, OAF, PEA15, PHAF1, PLA2G7, PLBD2, PLXNB2, PNKD, RAB34, RNF217,
RPS6KA4, RUSC2, SERPINB8, SGK3, SIGLEC6, SLC2A9, SLC36A4, SLC37A2, SLC43A3, SLC44A1, SLC7A7, SNX30, SRD5A1, TDRD6, TGFBI, TMEM170B, TMTC2, TNFSF13, TPP1, TTYH3, UBXN11, UGGT2, VCAN, ZC3H12C, ZFHX3,
ZNF385A, ZNF697
